Phenotype: decreased level of histone H3 in cell
Species: Schizosaccharomyces pombe
Database: PomBase single-locus phenotype annotations
Description: A cell phenotype observed in the vegetative growth phase of the life cycle in which the amount of histone H3 measured in the cell is lower than normal.
Identifier: FYPO:0004578
Synonyms: decreased cellular histone H3 level; decreased histone H3 level during vegetative growth; decreased level of histone H3 in cell during vegetative growth; reduced level of histone H3 in cell
Parent terms: is a decreased protein level during vegetative growth
Child terms with annotated genes: decreased level of histone H3 at dh repeat (2)

Genes whose perturbation gives this phenotype (5):
- cay1 (cactin): cay1delta (deletion, Western blot assay) PMID:25398909
- asf1 (histone H3-H4 chaperone Asf1): asf1-AID (fusion_or_chimera, Not assayed or wild type, Western blot assay) PMID:39878217
- hip1 (histone chaperone Hip1): hip1delta (deletion, Western blot assay) PMID:25602522
- pob3 (histone H2A-H2B chaperone, FACT complex subunit Pob3): pob3delta (deletion, Western blot assay) PMID:23032292
- abo1 (ATPase histone chaperone Abo1): abo1delta (deletion, Western blot assay) PMID:26582768
